# AURKA Activation by TPX2

Organism: Rattus norvegicus
Source: Reactome, Enrichment Map gene sets
Note: members projected from human orthologs

Genes (68):
Actr1a Akap9 Alms1 Aurka Ccp110 Cdk1 Cdk5rap2 Cep131 Cep135 Cep152 Cep164 Cep192 Cep250 Cep290 Cep41 Cep43 Cep57 Cep63 Cep70 Cep72 Cep76 Cep78 Cetn2 Ckap5 Clasp1
Cpap Csnk1d Csnk1e Dctn1 Dctn2 Dctn3l1 Dync1h1 Dync1i2 Dynll1 Haus1 Haus4 Haus5 Haus6 Haus7 Haus8 Hsp90aa1 Mapre1 Nde1 Nedd1 Nek2l1 Ninl Odf2 Ofd1 Pafah1b1 Pcm1
Pcnt Plk1 Plk4 Ppp2r1a Prkaca Prkar2b Sdccag8 Sfi1 Ssna1 Tpx2 Tuba1a Tuba4a Tubb4a Tubb4b Tubb5 Tubg1 Ywhae Ywhag

Identifier: R-RNO-8854518.1
